GO term: positive regulation of microglial cell activation
Species: Gallus gallus
Database: Gene Ontology annotations
Description: Any process that activates or increases the frequency, rate or extent of microglial cell activation.
Identifier: GO:1903980
Synonyms: up regulation of microglial cell activation; up-regulation of microglial cell activation; upregulation of microglial cell activation
Parent terms: is a positive regulation of macrophage activation; is a positive regulation of neuroinflammatory response; is a regulation of microglial cell activation
Regulates: positively regulates microglial cell activation
Aspect: biological process
Evidence codes: IEA electronic annotation

Genes annotated directly (3):
- STAP1 (signal transducing adaptor family member 1): involved in, IEA
- TREM2 (triggering receptor expressed on myeloid cells 2): involved in, IEA
- TTBK1 (tau tubulin kinase 1): involved in, IEA
